Organism: Homo sapiens
Source: Enrichr library Enrichr Users Contributed Lists 2020
Set type: gene lists contributed by users
Resource: https://maayanlab.cloud/Enrichr

Genes (192):
ABHD5, ABTB1, ACOX1, ACTN1, ACTN4, ACTRT1, ADIPOR1, ADRA2C, ARAP3, ARF3, ASCC2, ATP6V0C, ATXN10, BCR, C5AR1, CARM1, CASC3, CDA, CDKN1A, CHD4, CLIC3, CLK2, CMIP, CMTM3, COL8A2,
CSNK2A1, CSNK2A3, CTSD, CTSZ, CXCL16, CXCR1, DDR1, DNA2, DPYSL5, DYSF, ERGIC1, F13A1, FBXO7, FCGR3A, FCGR3B, FCRL2, FKBP1A, FKBP1C, FKBP8, FOXO3, FOXO4, FXR2, FZD7, G6PD, GON4L,
GP9, GRINA, GYPC, HDAC6, HLX, IGF2BP2, IGF2R, IP6K1, IRF3, IRX1, ITGA5, ITPK1, ITPRIP, KIAA0513, KIR2DL1, KIR2DL2, KIR2DL3, KIR2DL4, KIR2DL5A, KIR2DL5B, KIR2DP1, KIR2DS1, KIR2DS2, KIR2DS3, KIR2DS4,
KIR2DS5, KIR3DL1, KIR3DL2, KIR3DL3, KIR3DP1, KIR3DS1, LILRA1, LILRA2, LILRA3, LILRA4, LILRA6, LILRB1, LILRB2, LILRB5, LMNA, LRG1, LRP10, LRRC25, LSP1, LYL1, LYPD3, MAP1LC3A, MAP1S, MAP2K3, MAP4K4,
MAST3, MBD6, MBNL3, MCOLN1, MED1, MED22, MED25, MEGF10, MIDN, MKNK2, MME, MOSPD3, MSN, MUC6, MYADM, MYH9, NADK, NCF1, NCF1B, NCF1C, NOL10, NRGN, NUAK2, PDLIM7, PDPR,
PILRB, PKNOX1, PNPLA2, POLR2A, PPP1R15A, PRF1, PRKD2, PRR5, PSENEN, PTGS1, RAB11FIP1, RASAL3, RBCK1, REPS2, RNF10, RNF213, RNF24, RNF40, ROPN1, ROPN1B, RTF1, S1PR5, SACK1F, SEC14L1, SEMA6B,
SERTAD1, SH2D3C, SIDT2, SIPA1L3, SLC25A39, SLC25A45, SMAP2, SMU1, SOD2, SORL1, SPRYD3, SSR2, ST6GALNAC4, STK40, STXBP2, TAGLN2, TBC1D10B, TLN1, TMEM140, TMEM86B, TNFRSF10A, TNFRSF10B, TNFRSF10C, TNFRSF10D, TNS1,
TPD52L2, TSC22D1, TSPAN33, TUBB1, TYW1, TYW1B, UBA1, UBE2W, UBN1, UBXN6, USP7, VASP, VCL, VWCE, WASF2, YPEL3, YY1AP1

Gene set: top downregulated genes from gap with 10 percent change or more
